Organism: Homo sapiens
Source: Enrichr library Virus-Host PPI P-HIPSTer 2020
Set type: human proteins that interact, or are predicted to interact, with a virus or viral protein
Resource: http://phipster.org/

Genes (14):
ATM, BAG3, CTNNB1, GRB2, SFN, SRC, STAT1, STAT3, YWHAB, YWHAE, YWHAG, YWHAH, YWHAQ, YWHAZ

Gene set: Human papillomavirus type 34 early protein (gene: E6)
